Ovis aries: curated Gene Ontology annotations (part 6 of 7)
Source: UniProt-GOA
Evidence codes: EXP inferred from experiment; IDA direct assay; IEP expression pattern; IMP mutant phenotype; IPI physical interaction; ISA sequence alignment; ISS sequence or structural similarity; NAS non-traceable author statement; ND no data; TAS traceable author statement

phosphate ion transport (biological process, GO:0006817)
- SLC34A1: involved in, ISS

phosphate-containing compound metabolic process (biological process, GO:0006796)
- TGFB1: involved in, ISS

phosphatidylglycerol metabolic process (biological process, GO:0046471)
- PLA2G1B: involved in, ISS

phospholipase C-activating G protein-coupled receptor signaling pathway (biological process, GO:0007200)
- ESR1: involved in, ISS
- OXTR: involved in, ISS

photoreceptor cell maintenance (biological process, GO:0045494)
- SLC2A1: involved in, ISS

phototransduction, visible light (biological process, GO:0007603)
- RHO: involved in, ISS

platelet activation (biological process, GO:0030168)
- PF4: involved in, ISS

platelet-derived growth factor receptor signaling pathway (biological process, GO:0048008)
- PDGFB: involved in, ISS

porphyrin-containing compound catabolic process (biological process, GO:0006787)
- UROD: involved in, ISS

positive chemotaxis (biological process, GO:0050918)
- FGF-10: involved in, ISS
- MET (Hepatocyte growth factor receptor): involved in, ISS

positive regulation of ATP-dependent activity (biological process, GO:0032781)
- FGF-10: involved in, ISS

positive regulation of B cell activation (biological process, GO:0050871)
- B7TXY8: involved in, TAS PMID:16428625
- IL6: involved in, TAS PMID:16428625
- TLR9: involved in, ISS

positive regulation of B cell apoptotic process (biological process, GO:0002904)
- IL10: involved in, ISS

positive regulation of B cell differentiation (biological process, GO:0045579)
- STAT5A: involved in, ISS

positive regulation of B cell proliferation (biological process, GO:0030890)
- IL7: involved in, ISS
- TLR9: involved in, ISS

positive regulation of BMP signaling pathway (biological process, GO:0030513)
- Q8MKC2 (TGF-beta family profile domain-containing protein): involved in, IMP PMID:19695258

positive regulation of D-glucose import across plasma membrane (biological process, GO:0046326)
- AdipoQ: involved in, ISS
- IGF1: involved in, ISS

positive regulation of DNA binding (biological process, GO:0043388)
- TXN (Thioredoxin): involved in, ISS

positive regulation of DNA biosynthetic process (biological process, GO:2000573)
- PDGFB: involved in, ISS

positive regulation of DNA repair (biological process, GO:0045739)
- FGF-10: involved in, ISS

positive regulation of DNA-templated transcription (biological process, GO:0045893)
- MT3: involved in, ISS
- ESR1: involved in, ISS
- MYC: involved in, ISS
- CAPN3: involved in, ISS
- NR1D1: involved in, ISS
- INHBA: involved in, ISS
- Q6VAC1: involved in, ISS
- D3U1G0: involved in, ISS
- STAT1: involved in, ISS
- B5AFM5: involved in, ISS
- TGF-beta 3: involved in, ISS
- ESR2: involved in, ISS
- PDGFB: involved in, ISS
- TGFB3: involved in, ISS
- TFAP2A: involved in, ISS
- pax2: involved in, ISS

positive regulation of ERK1 and ERK2 cascade (biological process, GO:0070374)
- MC5R: involved in, ISS
- MT3: involved in, ISS
- CHI3L1: involved in, ISS
- TGFB1: involved in, ISS
- FSHR: involved in, ISS
- FGF2: involved in, ISS
- ADCYAP1: involved in, ISS
- FGF1: involved in, ISS
- PDGFB: involved in, ISS
- ADRB3: involved in, ISS

positive regulation of G1/S transition of mitotic cell cycle (biological process, GO:1900087)
- FGF-10: involved in, ISS

positive regulation of GTP binding (biological process, GO:1904426)
- CLN5: involved in, ISS

positive regulation of GTPase activity (biological process, GO:0043547)
- ADCYAP1: involved in, ISS

positive regulation of MAP kinase activity (biological process, GO:0043406)
- PDGFB: involved in, ISS

positive regulation of MAPK cascade (biological process, GO:0043410)
- LEP: involved in, ISS
- FGF-10: involved in, ISS
- TGFB1: involved in, ISS PMID:26572508
- LPAR1: involved in, ISS
- IGF1: involved in, ISS
- TGFA: acts upstream of, ISS
- GHRL: involved in, ISS
- PDGFB: involved in, ISS
- ADRB3: involved in, ISS
- TLR9: involved in, ISS

positive regulation of NLRP3 inflammasome complex assembly (biological process, GO:1900227)
- MYD88: involved in, ISS
- TLR9: involved in, ISS

positive regulation of P-type sodium:potassium-exchanging transporter activity (biological process, GO:1903408)
- GH: involved in, IMP PMID:8713639; involved in, IMP PMID:8160880
- A0FJ27: involved in, IMP PMID:8713639; involved in, IMP PMID:8160880
- A4GX94: involved in, IMP PMID:8713639; involved in, IMP PMID:8160880
- Q2V0C8: involved in, IMP PMID:8713639; involved in, IMP PMID:8160880
- A7UIY9: involved in, IMP PMID:8713639; involved in, IMP PMID:8160880
- Q71VP3: involved in, IMP PMID:8713639; involved in, IMP PMID:8160880
- A4GX92: involved in, IMP PMID:8713639; involved in, IMP PMID:8160880
- Q95205: involved in, IMP PMID:8713639; involved in, IMP PMID:8160880
- G3CI04: involved in, IMP PMID:8713639; involved in, IMP PMID:8160880
- A4GX93: involved in, IMP PMID:8713639; involved in, IMP PMID:8160880
- GH1: involved in, IMP PMID:8160880; involved in, IMP PMID:8713639

positive regulation of Rho protein signal transduction (biological process, GO:0035025)
- LPAR1: involved in, ISS

positive regulation of SMAD protein signal transduction (biological process, GO:0060391)
- TGFB1: involved in, ISS PMID:19366691; involved in, ISS
- TGFB2: involved in, ISS

positive regulation of T cell activation (biological process, GO:0050870)
- B7TXY8: involved in, TAS PMID:16428625
- IL6: involved in, TAS PMID:16428625

positive regulation of T cell differentiation (biological process, GO:0045582)
- IL7: involved in, ISS

positive regulation of T cell proliferation (biological process, GO:0042102)
- LEP: involved in, ISS
- CD28 (T-cell-specific surface glycoprotein CD28): involved in, ISS

positive regulation of T-helper 1 cell cytokine production (biological process, GO:2000556)
- IL1B: involved in, ISS

positive regulation of TOR signaling (biological process, GO:0032008)
- LEP: involved in, ISS

positive regulation of TORC1 signaling (biological process, GO:1904263)
- ATP6V0C: involved in, ISS

positive regulation of activated T cell proliferation (biological process, GO:0042104)
- IGFBP2: involved in, ISS
- STAT5A: involved in, ISS

positive regulation of adenylate cyclase activity (biological process, GO:0045762)
- FSHR: involved in, IMP PMID:9364440; NOT involved in, IMP PMID:9364440

positive regulation of amyloid-beta clearance (biological process, GO:1900223)
- APOE: involved in, ISS

positive regulation of angiogenesis (biological process, GO:0045766)
- CHI3L1: involved in, ISS
- FGF2: involved in, ISS
- FGF1: involved in, ISS
- VEGFA: involved in, ISS
- AQP1: involved in, ISS

positive regulation of apoptotic process (biological process, GO:0043065)
- TP53: involved in, ISS
- STAT1: acts upstream of or within positive effect, ISS
- CLU: involved in, ISS

positive regulation of appetite (biological process, GO:0032100)
- NPY: involved in, ISS

positive regulation of axon extension (biological process, GO:0045773)
- VIM: involved in, ISS

positive regulation of behavioral fear response (biological process, GO:2000987)
- GRP: involved in, ISS

positive regulation of bile acid biosynthetic process (biological process, GO:0070859)
- NR1D1: involved in, ISS

positive regulation of blood vessel endothelial cell migration (biological process, GO:0043536)
- TGFB1: involved in, ISS PMID:18555217; involved in, ISS
- FGF2: involved in, ISS
- PDGFB: involved in, ISS

positive regulation of bone mineralization (biological process, GO:0030501)
- TFAP2A: involved in, ISS

positive regulation of branching involved in ureteric bud morphogenesis (biological process, GO:0090190)
- D3U1G0: involved in, ISS

positive regulation of cAMP/PKA signal transduction (biological process, GO:0141163)
- AdipoQ: involved in, ISS

positive regulation of calcium ion import (biological process, GO:0090280)
- PDGFB: involved in, ISS

positive regulation of calcium-mediated signaling (biological process, GO:0050850)
- FSHR: involved in, IMP PMID:10527886

positive regulation of canonical NF-kappaB signal transduction (biological process, GO:0043123)
- AdipoQ: involved in, ISS
- TGFB1: involved in, ISS PMID:25196641
- GAPDH: involved in, ISS

positive regulation of cardiac muscle cell apoptotic process (biological process, GO:0010666)
- ADRB1: involved in, ISS

positive regulation of cardioblast differentiation (biological process, GO:0051891)
- TGFB2: involved in, ISS

positive regulation of cartilage development (biological process, GO:0061036)
- BMPR-IB: involved in, ISS
- A8VTF3: involved in, ISS
- BMPR2: involved in, ISS

positive regulation of cell adhesion (biological process, GO:0045785)
- SFN: involved in, ISS

positive regulation of cell adhesion mediated by integrin (biological process, GO:0033630)
- TGFB2: involved in, ISS

positive regulation of cell cycle process (biological process, GO:0090068)
- NUDT16: involved in, ISS

positive regulation of cell division (biological process, GO:0051781)
- FGF1: involved in, ISS

positive regulation of cell migration (biological process, GO:0030335)
- TGFB1: involved in, ISS PMID:19736306; involved in, ISS
- FGF1: involved in, ISS
- ITGB1: involved in, ISS

positive regulation of cell migration involved in sprouting angiogenesis (biological process, GO:0090050)
- FGF2: involved in, ISS

positive regulation of cell population proliferation (biological process, GO:0008284)
- IL3: involved in, ISS
- FABP4: involved in, ISS
- MYC: involved in, ISS
- TGFB1: involved in, ISS
- Q9MYX6: involved in, ISS
- FGF1: involved in, ISS
- IGF2: involved in, ISS
- IGF1: involved in, ISS
- STAT1: involved in, ISS
- TGF-beta 3: involved in, ISS
- TGFB2: involved in, ISS
- PDGFB: involved in, ISS
- TGFB3: involved in, ISS
- STAT5A: involved in, ISS
- TIMP1: involved in, ISS

positive regulation of cell-cell adhesion (biological process, GO:0022409)
- RNASE10: involved in, ISS
- YWHAG: involved in, ISS

positive regulation of chemotaxis (biological process, GO:0050921)
- TGFB1: involved in, ISS PMID:18555217; involved in, ISS
- PDGFB: involved in, ISS

positive regulation of cholesterol biosynthetic process (biological process, GO:0045542)
- FGF1: involved in, ISS

positive regulation of cholesterol efflux (biological process, GO:0010875)
- AdipoQ: involved in, ISS

positive regulation of collagen biosynthetic process (biological process, GO:0032967)
- TGFB1: involved in, ISS PMID:22269326; involved in, ISS
- TGF-beta 3: involved in, ISS
- TGFB3: involved in, ISS

positive regulation of corticotropin secretion (biological process, GO:0051461)
- CRHR1: involved in, ISS
- CRH: involved in, ISS

positive regulation of cytokine production (biological process, GO:0001819)
- IL10: involved in, ISS

positive regulation of cytosolic calcium ion concentration (biological process, GO:0007204)
- CIB2: involved in, ISS
- ESR1: involved in, ISS
- ADCYAP1: involved in, ISS
- GHRL: involved in, ISS

positive regulation of deadenylation-independent decapping of nuclear-transcribed mRNA (biological process, GO:1901835)
- ZFP36: involved in, ISS

positive regulation of dipeptide transmembrane transport (biological process, GO:2001150)
- CA2: involved in, ISS

positive regulation of dopamine receptor signaling pathway (biological process, GO:0060161)
- CAV2: involved in, ISS PMID:15569306

positive regulation of embryonic development (biological process, GO:0040019)
- CFL1: involved in, ISS

positive regulation of endothelial cell chemotaxis (biological process, GO:2001028)
- MET: involved in, ISS

positive regulation of endothelial cell migration (biological process, GO:0010595)
- FGF1: involved in, ISS
- VEGFA: involved in, ISS

positive regulation of endothelial cell proliferation (biological process, GO:0001938)
- VEGFA: involved in, ISS
- PDGFB: involved in, ISS

positive regulation of epidermal cell differentiation (biological process, GO:0045606)
- SFN: involved in, ISS

positive regulation of epidermal growth factor receptor signaling pathway (biological process, GO:0045742)
- TGFB1: acts upstream of, ISS

positive regulation of epithelial cell migration (biological process, GO:0010634)
- TGFB2: involved in, ISS
- VIM: involved in, ISS

positive regulation of epithelial cell proliferation (biological process, GO:0050679)
- FGF-10: involved in, ISS
- MYC: involved in, ISS
- TGFA: involved in, ISS

positive regulation of epithelial to mesenchymal transition (biological process, GO:0010718)
- TGFB1: involved in, ISS PMID:21490602; involved in, ISS
- TGF-beta 3: involved in, ISS
- TGFB2: involved in, ISS
- TGFB3: involved in, ISS
- AGT (Angiotensinogen): involved in, ISS

positive regulation of erythrocyte differentiation (biological process, GO:0045648)
- INHBA: involved in, ISS

positive regulation of exocytosis (biological process, GO:0045921)
- MC5R: involved in, ISS

positive regulation of extrinsic apoptotic signaling pathway in absence of ligand (biological process, GO:2001241)
- INHBA: involved in, ISS

positive regulation of fat cell differentiation (biological process, GO:0045600)
- ZFP36: involved in, ISS

positive regulation of fatty acid beta-oxidation (biological process, GO:0032000)
- Plin5: involved in, ISS

positive regulation of fatty acid biosynthetic process (biological process, GO:0045723)
- PRL: involved in, IDA (occurs in mammary gland; happens during lactation) PMID:15375055

positive regulation of fatty acid metabolic process (biological process, GO:0045923)
- AdipoQ: involved in, ISS

positive regulation of fibroblast migration (biological process, GO:0010763)
- TGFB1: involved in, ISS PMID:18555217; involved in, ISS

positive regulation of fibroblast proliferation (biological process, GO:0048146)
- MYC: involved in, ISS
- AQP1: involved in, ISS
- PDGFB: involved in, ISS

positive regulation of flagellated sperm motility (biological process, GO:1902093)
- RNASE10: involved in, ISS

positive regulation of flagellated sperm motility involved in capacitation (biological process, GO:0060474)
- DEFB1: involved in, ISS

positive regulation of focal adhesion assembly (biological process, GO:0051894)
- VEGFA: involved in, ISS

positive regulation of follicle-stimulating hormone secretion (biological process, GO:0046881)
- INHBB: involved in, ISS

positive regulation of gene expression (biological process, GO:0010628)
- MT3: involved in, ISS
- PRL: involved in, IDA (occurs in mammary gland; happens during lactation) PMID:17088410
- TGFB1: involved in, ISS
- ADCYAP1: involved in, ISS
- ACTG2: involved in, ISS (has input UniProtKB:E1C3A6)
- TFAP2A: involved in, ISS

positive regulation of glomerular filtration (biological process, GO:0003104)
- PDGFB: involved in, ISS

positive regulation of glomerular mesangial cell proliferation (biological process, GO:0072126)
- PDGFB: involved in, ISS

positive regulation of glomerular metanephric mesangial cell proliferation (biological process, GO:0072303)
- B8QHP7: involved in, ISS

positive regulation of glycogen biosynthetic process (biological process, GO:0045725)
- IGF1: involved in, ISS

positive regulation of growth hormone secretion (biological process, GO:0060124)
- ADCYAP1: involved in, ISS
- GHRL: involved in, IDA PMID:16210361

positive regulation of heart contraction (biological process, GO:0045823)
- TGFB2: involved in, ISS

positive regulation of hippo signaling (biological process, GO:0035332)
- SFN: involved in, ISS

positive regulation of hyaluronan biosynthetic process (biological process, GO:1900127)
- PDGFB: involved in, ISS

positive regulation of immunoglobulin production (biological process, GO:0002639)
- TLR9: involved in, ISS

positive regulation of inflammatory response (biological process, GO:0050729)
- FABP4: involved in, ISS
- TGFB1: involved in, ISS PMID:32141990
- HYAL2: involved in, ISS
- STAT5A: involved in, ISS

positive regulation of insulin secretion (biological process, GO:0032024)
- GHRL: involved in, ISS

positive regulation of integrin biosynthetic process (biological process, GO:0045726)
- TGFB2: acts upstream of, ISS

positive regulation of interferon-alpha production (biological process, GO:0032727)
- TLR9: involved in, ISS

positive regulation of interferon-beta production (biological process, GO:0032728)
- TLR9: involved in, ISS

positive regulation of interleukin-1 beta production (biological process, GO:0032731)
- MYD88: involved in, ISS

positive regulation of interleukin-12 production (biological process, GO:0032735)
- LEP: involved in, ISS

positive regulation of interleukin-17 production (biological process, GO:0032740)
- TGFB1: involved in, ISS PMID:18453574; involved in, ISS

positive regulation of interleukin-2 production (biological process, GO:0032743)
- STAT5A: involved in, ISS
- CD28: involved in, ISS

positive regulation of interleukin-6 production (biological process, GO:0032755)
- LEP: involved in, ISS
- HYAL2: involved in, ISS

positive regulation of interleukin-8 production (biological process, GO:0032757)
- LEP: involved in, ISS
- AdipoQ: involved in, ISS
- CHI3L1: involved in, ISS
- HYAL2: involved in, ISS

positive regulation of intracellular mRNA localization (biological process, GO:1904582)
- ZFP36: involved in, ISS

positive regulation of intracellular signal transduction (biological process, GO:1902533)
- FGF1: involved in, ISS

positive regulation of intrinsic apoptotic signaling pathway (biological process, GO:2001244)
- TP53: involved in, ISS

positive regulation of isotype switching to IgA isotypes (biological process, GO:0048298)
- TGFB1: involved in, ISS

positive regulation of keratinocyte differentiation (biological process, GO:0045618)
- SFN: involved in, ISS

positive regulation of keratinocyte migration (biological process, GO:0051549)
- FGF-10: involved in, ISS

positive regulation of lactation (biological process, GO:1903489)
- PRL: involved in, ISS

positive regulation of lamellipodium assembly (biological process, GO:0010592)
- MSTN: involved in, ISS

positive regulation of lens fiber cell differentiation (biological process, GO:1902748)
- FGF2: involved in, ISS

positive regulation of leukocyte adhesion to vascular endothelial cell (biological process, GO:1904996)
- ITGB2: involved in, ISS

positive regulation of leukocyte tethering or rolling (biological process, GO:1903238)
- SELP: involved in, ISS

positive regulation of lipase activity (biological process, GO:0060193)
- Plin5: involved in, ISS

positive regulation of lipid catabolic process (biological process, GO:0050996)
- SCT: involved in, ISS
- ADRB3: involved in, ISS

positive regulation of lipid storage (biological process, GO:0010884)
- Plin5: involved in, ISS

positive regulation of lymphocyte proliferation (biological process, GO:0050671)
- FGF-10: involved in, ISS

positive regulation of mRNA catabolic process (biological process, GO:0061014)
- ZFP36: involved in, ISS

positive regulation of macroautophagy (biological process, GO:0016239)
- IL4 (Interleukin-4): involved in, ISS

positive regulation of macrophage chemotaxis (biological process, GO:0010759)
- MSTN: involved in, ISS

positive regulation of mast cell degranulation (biological process, GO:0043306)
- ADORA3: involved in, ISS

positive regulation of mesenchymal to epithelial transition involved in metanephros morphogenesis (biological process, GO:0072108)
- pax2: involved in, ISS

positive regulation of metanephric DCT cell differentiation (biological process, GO:2000594)
- pax2: involved in, ISS

positive regulation of metanephric glomerulus development (biological process, GO:0072300)
- pax2: involved in, ISS

positive regulation of metanephric mesenchymal cell migration (biological process, GO:2000591)
- PDGFB: involved in, ISS

positive regulation of metanephric mesenchymal cell migration by platelet-derived growth factor receptor-beta signaling pathway (biological process, GO:0035793)
- PDGFB: involved in, ISS

positive regulation of miRNA-mediated gene silencing (biological process, GO:2000637)
- ZFP36: involved in, ISS

positive regulation of microglia differentiation (biological process, GO:0014008)
- TGFB1: involved in, ISS

positive regulation of mitotic cell cycle (biological process, GO:0045931)
- STAT5A: involved in, ISS

positive regulation of mitotic nuclear division (biological process, GO:0045840)
- PDGFB: involved in, ISS
- CD28: involved in, ISS

positive regulation of monocyte chemotactic protein-1 production (biological process, GO:0071639)
- AdipoQ: involved in, ISS

positive regulation of mononuclear cell proliferation (biological process, GO:0032946)
- IL12A: involved in, IMP PMID:11023671
- IL12B: involved in, IMP PMID:11023671

positive regulation of multicellular organism growth (biological process, GO:0040018)
- STAT5A: involved in, ISS

positive regulation of muscle cell differentiation (biological process, GO:0051149)
- MYOD1: involved in, ISS

positive regulation of myeloid cell apoptotic process (biological process, GO:0033034)
- AdipoQ: involved in, ISS

positive regulation of neuron apoptotic process (biological process, GO:0043525)
- TGFB2: involved in, ISS

positive regulation of nitric oxide biosynthetic process (biological process, GO:0045429)
- ESR1: involved in, ISS

positive regulation of nitric-oxide synthase activity (biological process, GO:0051000)
- ESR1: involved in, ISS

positive regulation of nuclear-transcribed mRNA catabolic process, deadenylation-dependent decay (biological process, GO:1900153)
- ZFP36: involved in, ISS

positive regulation of nuclear-transcribed mRNA poly(A) tail shortening (biological process, GO:0060213)
- ZFP36: involved in, ISS

positive regulation of optic nerve formation (biological process, GO:2000597)
- pax2: involved in, ISS

positive regulation of osteoblast differentiation (biological process, GO:0045669)
- OXTR: involved in, ISS

positive regulation of ovulation (biological process, GO:0060279)
- INHBB: involved in, ISS
- INHBA: involved in, ISS

positive regulation of p38MAPK cascade (biological process, GO:1900745)
- LEP: involved in, ISS

positive regulation of peptide hormone secretion (biological process, GO:0090277)
- GRP: involved in, ISS

positive regulation of peptidyl-tyrosine phosphorylation (biological process, GO:0050731)
- IL15: involved in, ISS

positive regulation of phagocytosis (biological process, GO:0050766)
- IL15: involved in, ISS
- AHSG: involved in, ISS

positive regulation of phosphatidylinositol 3-kinase/protein kinase B signal transduction (biological process, GO:0051897)
- LEP: involved in, ISS
- CHI3L1: involved in, ISS
- TGFB1: involved in, ISS PMID:18625725
- FSHR: involved in, ISS
- TGFB2: involved in, ISS
- PDGFB: involved in, ISS

positive regulation of phospholipase C-activating G protein-coupled receptor signaling pathway (biological process, GO:1900738)
- GRP: involved in, ISS

positive regulation of podocyte apoptotic process (biological process, GO:1904635)
- PLA2G1B: involved in, ISS

positive regulation of protein export from nucleus (biological process, GO:0046827)
- YWHAE: involved in, ISS

positive regulation of protein import into nucleus (biological process, GO:0042307)
- TGFB1: involved in, ISS

positive regulation of protein kinase activity (biological process, GO:0045860)
- ADCYAP1: involved in, ISS

positive regulation of protein localization (biological process, GO:1903829)
- SFN: involved in, ISS
- VIM: involved in, ISS

positive regulation of protein localization to nucleus (biological process, GO:1900182)
- EDN1: involved in, ISS

positive regulation of protein localization to plasma membrane (biological process, GO:1903078)
- ITGB1: involved in, ISS

positive regulation of protein metabolic process (biological process, GO:0051247)
- TGFB1: involved in, ISS

positive regulation of protein phosphorylation (biological process, GO:0001934)
- MT3: involved in, ISS
- FGF2: involved in, ISS
- VEGFA: involved in, ISS

positive regulation of protein processing (biological process, GO:0010954)
- TNP1: involved in, ISS

positive regulation of protein secretion (biological process, GO:0050714)
- TGFB1: involved in, ISS
- TGFB2: involved in, ISS

positive regulation of protein-containing complex assembly (biological process, GO:0031334)
- TGFB1: involved in, ISS

positive regulation of proteolysis (biological process, GO:0045862)
- CAPN3: involved in, ISS
- CLN6: involved in, ISS
- B5AFM5: involved in, ISS

positive regulation of reactive oxygen species metabolic process (biological process, GO:2000379)
- PDGFB: involved in, ISS

positive regulation of receptor signaling pathway via JAK-STAT (biological process, GO:0046427)
- LEP: involved in, ISS

positive regulation of receptor signaling pathway via STAT (biological process, GO:1904894)
- IL6: involved in, ISS

positive regulation of receptor-mediated endocytosis (biological process, GO:0048260)
- CLU: involved in, ISS

positive regulation of release of sequestered calcium ion into cytosol (biological process, GO:0051281)
- CAPN3: involved in, ISS

positive regulation of renal albumin absorption (biological process, GO:2000534)
- AdipoQ: involved in, ISS

positive regulation of respiratory gaseous exchange (biological process, GO:1903942)
- GRP: involved in, ISS

positive regulation of response to food (biological process, GO:0032097)
- GHRL: involved in, ISS

positive regulation of saliva secretion (biological process, GO:0046878)
- AQP1: involved in, ISS

positive regulation of satellite cell activation involved in skeletal muscle regeneration (biological process, GO:0014718)
- CAPN3: involved in, ISS
- B5AFM5: involved in, ISS

positive regulation of signal transduction (biological process, GO:0009967)
- AdipoQ: involved in, ISS

positive regulation of skeletal muscle tissue regeneration (biological process, GO:0043415)
- MYOD1: involved in, ISS PMID:17028574

positive regulation of smooth muscle cell migration (biological process, GO:0014911)
- PDGFB: involved in, ISS

positive regulation of smooth muscle cell proliferation (biological process, GO:0048661)
- TGFB1: involved in, ISS PMID:31023188
- PDGFB: involved in, ISS

positive regulation of snRNA transcription by RNA polymerase II (biological process, GO:1905382)
- MYOD1: involved in, ISS

positive regulation of sprouting angiogenesis (biological process, GO:1903672)
- FGF2: involved in, ISS
- FGF1: involved in, ISS

positive regulation of steroid biosynthetic process (biological process, GO:0010893)
- CGA: involved in, ISS

positive regulation of stress fiber assembly (biological process, GO:0051496)
- LPAR1: involved in, ISS

positive regulation of stress-activated MAPK cascade (biological process, GO:0032874)
- TGFB2: involved in, ISS

positive regulation of superoxide anion generation (biological process, GO:0032930)
- GH: involved in, IMP PMID:11399507
- TGFB1: involved in, ISS
- A0FJ27: involved in, IMP PMID:11399507
- A4GX94: involved in, IMP PMID:11399507
- Q2V0C8: involved in, IMP PMID:11399507
- A7UIY9: involved in, IMP PMID:11399507
- Q71VP3: involved in, IMP PMID:11399507
- A4GX92: involved in, IMP PMID:11399507
- Q95205: involved in, IMP PMID:11399507
- G3CI04: involved in, IMP PMID:11399507
- A4GX93: involved in, IMP PMID:11399507
- GH1: involved in, IMP PMID:11399507

positive regulation of synapse assembly (biological process, GO:0051965)
- GHRL: involved in, ISS

positive regulation of timing of catagen (biological process, GO:0051795)
- TGFB2: involved in, ISS

positive regulation of toll-like receptor 9 signaling pathway (biological process, GO:0034165)
- TLR9: involved in, ISS

positive regulation of tooth mineralization (biological process, GO:0070172)
- TFAP2A: involved in, ISS

positive regulation of transcription by RNA polymerase II (biological process, GO:0045944)
- TP53: involved in, ISS
- POU1F1: involved in, ISS
- MYC: involved in, ISS
- TGFB1: involved in, ISS
- IL10: involved in, ISS
- INHBA: involved in, ISS
- Q6VAC1: involved in, ISS
- ADCYAP1: involved in, ISS
- FGF1: involved in, ISS
- D3U1G0: involved in, ISS
- PSIP1: involved in, ISS
- NR3C1: involved in, ISS
- MYOD1: involved in, ISS; involved in, ISS PMID:12486129
- STAT5A: involved in, ISS
- TFAP2A: involved in, ISS
- PF4: involved in, ISS
- pax2: involved in, ISS
